Organism: Canis lupus familiaris
Source: Gene Ontology annotations
Aspect: cellular component
Evidence codes: IBA biological aspect of ancestor; IEA electronic annotation

Genes annotated directly (3):
- VPS25 (vacuolar protein sorting 25 homolog): part of, IEA; IBA
- SNF8 (SNF8 subunit of ESCRT-II): part of, IEA
- VPS36 (vacuolar protein sorting 36 homolog): part of, IEA

GO term: ESCRT II complex
An endosomal sorting complex required for transport and functions downstream of ESCRT I complex. It consists of the class E vacuolar protein sorting (Vps) proteins and is required for the membrane recruitment of ESCRT III complex and binds to ubiquitinated cargoes.
Identifier: GO:0000814
Parent terms: is a ESCRT complex; is a membrane protein complex; part of endosome membrane
